Organism: Homo sapiens
Source: Harmonizome dataset ClinVar Gene-Phenotype Associations
Set type: phenotype
Association: gene-phenotype associations by crowd-sourced curation
Measurement: genetic association by literature curation

Genes (1):
- MYOM1 (myomesin 1)

Gene list: Hypertrophic cardiomyopathy
A form of CARDIAC MUSCLE disease, characterized by left and/or right ventricular hypertrophy (HYPERTROPHY, LEFT VENTRICULAR; HYPERTROPHY, RIGHT VENTRICULAR), frequent asymmetrical involvement of the HEART SEPTUM, and normal or reduced left ventricular volume. Risk factors include HYPERTENSION; AORTIC STENOSIS; and gene MUTATION; (FAMILIAL HYPERTROPHIC CARDIOMYOPATHY).. A condition in which the myocardium is hypertrophied without an obvious cause. The hypertrophy is generally asymmetric and may be associated with obstruction of the ventricular outflow tract. (Experimental Factor Ontology, EFO_0000538)
Link: http://www.ncbi.nlm.nih.gov/medgen/?term=CN001492
